Organism: Homo sapiens
Source: Harmonizome dataset GO Biological Process Annotations 2015
Set type: biological process

Genes (660):
ETV3, PRDM16, MBD3, NR1H3, NODAL, JAZF1, ATRX, SPEN, TPR, ATXN1L, SALL2, TBX15, MSX2, PLK1, PTCH1, MACROH2A2, HEY2, HIVEP1, HMGA2, FOXC2, RUNX3, ZNF746, DUSP26, FOXP2, DNAJC17,
CC2D1B, RREB1, RARG, ESR2, MDFI, ZKSCAN3, DNMT1, HBZ, AXIN1, REST, BACH2, ZFHX3, ENO1, ARHGAP35, SIRT1, KAT5, PRDM5, JUNB, ATF3, ZNF593, NR0B1, TAF7, ALX1, OTUD7B, NFKB2,
DDX20, SAP30, ELK4, NFXL1, RBPJ, HDAC9, CRYM, FOXJ1, ZBTB14, THRA, OSR2, TXNIP, BACH1, ANKRD2, ZNF217, TRIM29, KLF5, TCEAL1, TBX3, MKX, IRF8, OLIG3, SKIL, NR2F6, FLCN,
PIAS1, PAWR, HES3, NRIP1, BMP4, NR2C1, FOXF1, SUV39H2, KMT5A, CNOT1, MLXIPL, SUPT4H1, FOXE1, TCERG1, ZGPAT, YBX3, SATB2, HHEX, CPEB3, ZNF366, DNAJB5, HDAC7, NKX3-2, ZNF281, DDX5,
SUDS3, SOX6, GATA2, AHR, PROP1, OLIG2, HNRNPA2B1, SHH, FASLG, SIRT7, TP53, GPS2, NOTCH2, CBX8, EN1, MTA2, PURB, MLIP, MECP2, DACT1, ASXL2, LRP8, RPS14, ZNF189, MSC,
MDM2, MED1, ZBTB4, PPID, TRAF6, TIMELESS, E2F8, KLF4, TRIM37, POU1F1, MBD2, E4F1, MEF2C, AURKB, MXI1, HIPK2, JDP2, HOXB4, FOXM1, ZBTB1, MXD4, NKX2-5, MITF, MYB, GLIS1,
PDX1, CITED2, SOX3, FGFR2, NFATC2, IRF2BPL, PSMD10, DLX4, FOXA1, RB1, TDG, ZNF675, TSC22D3, ZBTB20, NOC2L, GATA3, TAL1, LMCD1, NFKB1, ZBTB32, GATA6, GABPA, GFI1B, HOXC8, NR2E1,
ZNF148, IRF7, ATN1, SKI, ZGLP1, RITA1, RIPPLY3, BMP2, TRIM28, IKZF1, ASXL1, S100A1, CTBP1, NIPBL, YY1, ZFP57, RNF2, RYBP, MNT, MYOCD, SREBF1, NOG, EZH1, HDGFL1, HAND1,
YBX1, MXD1, MSX1, BCL6, JARID2, FOXD3, HDAC2, VAX1, WDTC1, DMAP1, MAPK15, NR2F1, SNAI1, FOXA2, UHRF1, INSM1, SMARCC2, SREBF2, NCOR2, AEBP2, PEX2, SNW1, E2F1, HOXA7, PARP1,
SPI1, UBE2I, PRDM1, TBX18, FOXP3, SUFU, KCNIP3, STAT3, BARX2, PCGF6, MACROH2A1, FOSB, DNMT3A, CRY2, SMAD2, NRIP2, TCF21, CNOT2, TWIST2, DCAF1, FGF9, HOXD9, SUV39H1, HIF1AN, BEND6,
SMYD2, HDAC1, WWC2, ZNF205, PCGF2, ORC2, TBX6, PKIA, NEUROG3, RNF8, PLK3, SMAD4, STAT1, COPS2, NSD2, WT1, EDN1, XPO1, TGFB1, GFI1, CAV1, TFAP2C, ZFPM2, STRAP, MAEL,
ZNF431, ZEB1, MTDH, EP300, TRIM33, NR1D1, E2F6, HOXB3, TRIB3, ELANE, RARB, CDX2, NPAS1, SCRT1, TCF25, ASCL1, UXT, LEFTY1, PAXBP1, HDGF, FOXL2, LEP, SOX11, ZMYND11, HES1,
PER2, ZNHIT1, ZNF174, FOXO1, TFAP2A, RXRA, PPARG, HOPX, HNRNPAB, PHB1, ZHX3, PRMT5, EDNRB, TFAP2B, NR1H2, DR1, NFIC, RELB, HSF1, MEPCE, PER1, MAD2L2, HCFC1, HCFC2, DICER1,
CGGBP1, PTH, RCOR1, RFX5, SALL1, ARID1A, FOXO3, SIN3A, ZNF345, GATA1, SOX17, NELFA, POU4F2, USP2, HEY1, JUN, RTF1, CTR9, HOXA2, JUND, NR6A1, USP9X, EAPP, IFI27, MAGEA1,
SNCA, TBL1X, UBB, PAX2, ZNF536, LCOR, CDX4, USP3, HEXIM1, SAMD11, SATB1, SIX1, HMGB1, UBA52, FGFR3, NCOA2, EHMT1, RIOX2, DDIT3, ERF, DMRT1, PAX4, SMO, ETV7, CUX1,
LMO1, CCND1, DLL4, STAT6, NSD1, CTNNBIP1, SMURF2, NCK1, ZNF157, PROX1, NOTCH1, CC2D1A, PKIG, EFNA1, BRMS1, SIRT2, ID3, HES5, MLX, ID4, NACC2, CBX7, AEBP1, BCL11A, PPM1A,
RNF168, SHOX2, BCL6B, FNIP1, ZHX1, TFCP2L1, FHL2, ETS2, KDM2B, BHLHE40, MOSPD1, HDAC5, ARID5B, DNMT3B, GLI2, CUX2, WWC1, LPIN1, ISL1, NR1H4, FEZF1, VPS72, PHF14, FNIP2, CDC73,
IFNG, SMARCA4, PSEN1, PHF12, PDE2A, TLE5, CDKN1C, TAGLN3, SEMA4D, TBL1XR1, PAX5, HBE1, NFIX, TCP10L, GCFC2, ZNF268, EPC1, ZNF136, PIAS4, EHMT2, WWTR1, CD36, AHRR, ARX, SP100,
SFPQ, NKX6-2, MEF2A, DAB2IP, DRAP1, NFIA, HSBP1, MYPOP, DUSP22, EGR1, HOMEZ, ATF7IP, RARA, TNF, OVOL1, NKAP, SMAD3, HIC1, SIM2, TLE1, NFX1, NR0B2, NCOR1, EOMES, KDM1A,
ZBTB16, ZBTB7A, LEF1, EID1, ESRRA, CIITA, ZFPM1, ZMYND8, REL, TBX2, VDR, E2F7, SLA2, MEN1, IFI16, NKX6-1, HSF4, NEDD4, DNAJA3, URI1, RPS27A, SCGB1A1, IRF2, CBX2, BRMS1L,
VLDLR, IRF3, TWIST1, KLF11, ZFP90, SP3, HDAC10, YLPM1, PER3, ZHX2, DRD3, POU4F1, WWC3, DKK1, HOXD8, EZH2, HELT, C1QBP, HES7, WWP2, FOXP4, ZNF254, ZEB2, ZNF219, PRRX1,
TRAF7, PAX3, WNT10B, CBX4, ANKRD33, PPARA, CBX6, PAF1, UBE2D1, MAP2K5, MZF1, UBC, FST, RBL1, MYC, FGFR1, TRIM27, MDM4, BATF3, ZNF496, KLF12, ZBTB18, CIC, H1-5, CEBPA,
ZNF350, UBE2D3, SKOR2, TXN, MTF2, ZNF202, TBX22, CALR, HEXIM2, NANOG, CELA1, VHL, ZFP36, NFATC4, ANKRD1, GLI3, KLF10, TCF3, TRPS1, NKX2-1, NR2F2, KANK2, NR2E3, CTNNB1, SORBS3,
TCF7L2, FZD8, AKIRIN2, ZNF8, HDAC8, FEZF2, SPDEF, ID2, THRB, ESX1, ZBTB42, SIN3B, GSC, MAF, BHLHE41, NFE2L3, SOX15, RLIM, BPTF, SALL4, NFIL3, HDAC3, N4BP2L2, AJUBA, GLIS3,
IGBP1, SOX18, RBBP8, CREBBP, SAP130, GZF1, BCOR, ID1, RFC1, ASCL2, OSR1, DACH1, CRY1, NELFE, ETV6, RBBP7, SUZ12, NRARP, CTCF, SKOR1, ATXN1, TAF9B, HNF1B, GLIS2, SOX2,
TP73, HEYL, FOXH1, PAX6, VEGFA, SETDB1, SMAD7, NEDD4L, MEIS2, CHCHD3, PPARD, SNAI2, TGIF1, MED25, CHD8, PRDM13, RECQL5, SMARCA2, SOX14, TBX20, PPP1R13L, HDAC4, VAX2, YEATS2, DLX1,
TLE4, TBXT, SUPT5H, TAF3, DMBX1, HMG20A, RELA, DLX2, SCRT2, TP63

Gene set: negative regulation of transcription from rna polymerase ii promoter
Any process that stops, prevents, or reduces the frequency, rate or extent of transcription from an RNA polymerase II promoter. (Gene Ontology, GO_0000122)
Link: http://amigo.geneontology.org/amigo/term/GO:0000122
